GO term: AMP biosynthetic process
Species: Xenopus tropicalis
Database: Gene Ontology annotations
Description: The chemical reactions and pathways resulting in the formation of AMP, adenosine monophosphate.
Identifier: GO:0006167
Synonyms: AMP anabolism; AMP biosynthesis; AMP formation; AMP synthesis
Parent terms: is a purine ribonucleotide biosynthetic process; is a purine ribonucleoside monophosphate biosynthetic process; is a AMP metabolic process
Child terms with annotated genes: 'de novo' AMP biosynthetic process (3); AMP salvage (4)
Aspect: biological process
Evidence codes: IBA biological aspect of ancestor; IEA electronic annotation

Genes annotated directly (3):
- adss2 (adenylosuccinate synthase 2): acts upstream of or within, IEA
- adss1 (adenylosuccinate synthase 1): acts upstream of or within, IEA
- nudt2 (nudix hydrolase 2): involved in, IBA

Further genes annotated to more specific terms (5):
adsl aprt LOC100145149 aprtl adk
